alanine transport
Mus musculus, Gene Ontology annotations

The directed movement of alanine, 2-aminopropanoic acid, into, out of or within a cell, or between cells, by means of some agent such as a transporter or pore.

Identifier: GO:0032328
Parent terms: is a neutral amino acid transport; is a carboxylic acid transport; is a nitrogen compound transport
Child terms with annotated genes: L-alanine transport (11); D-alanine transmembrane transport (1)
Aspect: biological process
Evidence codes: IBA biological aspect of ancestor; IEA electronic annotation; ISO sequence orthology; ISS sequence or structural similarity

Genes annotated directly (9):
- Slc6a6 (solute carrier family 6 (neurotransmitter transporter, taurine), member 6): involved in, IEA; ISO
- Slc6a15 (solute carrier family 6 (neurotransmitter transporter), member 15): involved in, IEA
- Slc38a2 (solute carrier family 38, member 2): involved in, ISS; ISO; IEA
- Slc6a17 (solute carrier family 6 (neurotransmitter transporter), member 17): involved in, ISS; IBA; ISO; IEA
- Slc7a5 (solute carrier family 7 (cationic amino acid transporter, y+ system), member 5): involved in, IEA; ISO
- Slc38a1 (solute carrier family 38, member 1): involved in, IEA
- Slc36a1 (solute carrier family 36 (proton/amino acid symporter), member 1): involved in, IEA; ISO
- Slc6a14 (solute carrier family 6 (neurotransmitter transporter), member 14): involved in, ISO
- Slc6a19 (solute carrier family 6 (neurotransmitter transporter), member 19): involved in, IEA

Further genes annotated to more specific terms (11):
Slc36a4 Sfxn1 Slc7a10 Slc38a4 Slc1a4 Slc38a5 Slc36a3 Slc7a8 Slc38a3 Slc36a2 Slc3a2
